Organism: Homo sapiens
Source: ChEA3 tissue library, innate immunity
Content: genes co-expressed with the factor in samples of this tissue

Co-expressed genes (300):
MTRR, NPLOC4, ZNF746, STX3, ZBTB40, ZDHHC5, ATXN1L, ZNF597, ZCCHC8, SH2B3, ZNF736, ZNF646, FASTKD5, RPRD1B, WBP11, DCAF4L1, INO80, FBXO28, PPTC7, ZNF202, CNOT11, HMGXB3, CHFR, CPSF7, SPTY2D1,
MAFG, PPRC1, ETF1, UBE2Q1, PPP2R5A, NOM1, NUP98, CCDC17, THUMPD2, PRPS1P2, ARHGAP31, BAHD1, SUPT6H, TRAPPC10, FBXO33, USP36, QTRT2, CHUK, QRICH1, ARHGEF2, E2F6, BRPF1, SEC23IP, RASSF5, SCML1,
PER2, SRSF2, ZNF800, SRF, WDR33, PTPRE, PDE12, FLCN, RPS6KA3, FBRS, SLC25A30, RNF185, MAFK, IL6R, ISG20L2, ATP2A1, RUNX1, ASAP1, ZNF182, WDR1, ZBTB2, IKBKB, RP11-419C5.2, DHX8, PURB,
SLC25A33, MTRF1L, AEN, OPA3, HIC2, NAF1, MTMR10, UBN1, ABL2, SMCR8, KHDC4, RFFL, ELF4, CAPN15, TBC1D20, ZNF335, KLF13, DNM2, PCYT1A, LINS1, BRD2, ZNF324, PSD4, CRLF1, FMNL3,
PIP4P1, STAT6, CACTIN, ICOSLG, TRIM52, DPP9, MLLT6, CDK12, STK10, WDR37, YY1AP1, LSG1, SLC25A44, RAPGEF1, LARP4B, SEC16A, E2F4, VPS11, PIK3R5, ZSWIM8, ETV6, ZSCAN25, ANKHD1-EIF4EBP3, SCAF4, CTNS,
NSMAF, SNX9, FBXL12, NFE2L2, MAP2K7, ACSL5, DHX15, ITGAX, SSH1, PMM2, TJAP1, ATP1A1, CPT1A, M6PR, NFATC2IP, ZNF142, SENP3-EIF4A1, LCP1, BEND3, KLF16, OTUD4, HIVEP1, NXF1, TEPSIN, TRAPPC8,
JOSD1, PLEKHM1, MED26, KCMF1, LRIF1, UBAP1, UBE3C, SLC43A3, DNAJC2, SMURF1, RNF6, CRTC2, PRKAG2, HOMEZ, ZCCHC2, RIT1, SPATA2, DLST, GSK3A, RP11-438J1.1, SIRT1, WAC, KDM5C, LATS2, PPP1R3D,
KBTBD8, SMG5, TATDN2P2, PLEKHA2, AP3B1, CNTF, CLDN15, UTP14A, NEU3, ALX3, SMARCD2, RELT, AMD1, SACK1G, AGAP6, MTA2, VPS37C, CLK2, MEPCE, YRDC, PTPRJ, DERL1, VAC14, CHRAC1, EIF1AD,
UBR4, OTULIN, GGA3, E2F3, GUCD1, REXO1, POLG, PLEKHM2, ASXL2, ZNF384, MYH8, HNRNPL, WWP2, SLC12A7, ZNF565, GMIP, TMEM214, FMNL1, ADM5, SIRPA, SBDSP1, LONRF3, PCF11, PITRM1, PHAF1,
MCTS2, TRGV1, TRAF3, ZBTB7A, JARID2, TWNK, RNF111, GPBP1L1, TIRAP, ELF1, RIOX1, NUMB, ILRUN, TYW3, MIEF1, ACIN1, CEP20, ARID3A, ATP13A3, SUSD6, MAFF, PTBP1, ZXDC, PLEK, EML3,
DAGLA, PDE4A, TPT1, KCND1, NRBF2, SLBP, TSLIG3A, GID4, DDX55, GLS, NANP, FIZ1, NOP58, BTBD19, ZNF211, CERS2, DHX34, RAB35, MYO9B, RP11-61N20.3, TAF5L, SLC11A2, PHF8, WAPL, ZNF274,
RPS14P4, BCL7B, SEPTIN9, MGAT2, MTFR2, RXRB, EWSR1, PSTK, EIF5A2, PDPR, NUFIP2, RSL1D1, TRIP12, ERVK3-1, REPS1, SUPV3L1, RCC2, GAK, EP300, UPF1, NUP188, MT-CO3, RBM47, ZNF655, CHST11

Transcription factor: ZNF317 (zinc finger protein 317)
